# oxidoreductase activity, acting on single donors with incorporation of molecular oxygen

Organism: Sus scrofa
Source: Gene Ontology annotations
Aspect: molecular function
Evidence codes: IEA electronic annotation

Catalysis of an oxidation-reduction (redox) reaction in which hydrogen or electrons are transferred from one donor, and molecular oxygen is incorporated into a donor.

Genes annotated directly (2):
- HPD (4-hydroxyphenylpyruvate dioxygenase): enables, IEA
- HPDL (4-hydroxyphenylpyruvate dioxygenase like): enables, IEA

Further genes annotated to more specific terms (22):
- ADI1 (acireductone dioxygenase 1)
- ADO (2-aminoethanethiol dioxygenase)
- ALOX12 (arachidonate 12-lipoxygenase, 12S type)
- ALOX12B (arachidonate 12-lipoxygenase, 12R type)
- ALOX15 (arachidonate 15-lipoxygenase)
- ALOX15B (arachidonate 15-lipoxygenase type B)
- ALOX5 (arachidonate 5-lipoxygenase)
- ALOXE3 (arachidonate lipoxygenase 3)
- BCO1 (beta-carotene oxygenase 1)
- BCO2 (beta-carotene oxygenase 2)
- CDO1 (cysteine dioxygenase type 1)
- ETHE1 (ETHE1 persulfide dioxygenase)
- HAAO (3-hydroxyanthranilate 3,4-dioxygenase)
- HGD (homogentisate 1,2-dioxygenase)
- IDO1 (indoleamine 2,3-dioxygenase 1)
- IDO2 (indoleamine 2,3-dioxygenase 2)
- MIOX (myo-inositol oxygenase)
- PIR (pirin)
- PTGS1 (prostaglandin-endoperoxide synthase 1)
- PTGS2 (prostaglandin-endoperoxide synthase 2)
- RPE65 (retinoid isomerohydrolase RPE65)
- TDO2 (tryptophan 2,3-dioxygenase)

Identifier: GO:0016701
Parent terms: is a oxidoreductase activity
Child terms with annotated genes: oxidoreductase activity, acting on single donors with incorporation of molecular oxygen, incorporation of two atoms of oxygen (23); inositol oxygenase activity (1)
